Organism: Mus musculus
Source: Gene Ontology annotations
Aspect: cellular component
Evidence codes: IEA electronic annotation; ISO sequence orthology

Genes annotated directly (1):
- Fbxo7 (F-box protein 7): located in, IEA; ISO

GO term: glial cytoplasmic inclusion
Non-membrane-bound cytoplasmic inclusions composed of 10-40 nm granule-coated fibrils. These inclusions have an abnormal accumulation of alpha-synuclein protein and are found in association with multiple system atrophy.
Identifier: GO:0097409
Synonyms: GCI
Parent terms: is a inclusion body
